GO term: UBC13-MMS2 complex
Species: Danio rerio
Database: Gene Ontology annotations
Description: A heterodimeric ubiquitin conjugating enzyme complex that catalyzes assembly of K63-linked polyubiquitin chains. In Saccharomyces cerevisiae, the complex comprises Ubc13p and Mms2p; in human it comprises UBE2N and UBE2V1/UBE2V2; and in plants UBC35/UBC36 and UEV1A/UEV1B/UEV1C/UEV1D-4.
Identifier: GO:0031372
Synonyms: BEN-UEV1A complex
Parent terms: is a ubiquitin conjugating enzyme complex
Aspect: cellular component
Evidence codes: IDA direct assay

Genes annotated directly (1):
- ube2v1 (ubiquitin-conjugating enzyme E2 variant 1): part of, IDA PMID:22055568
